microRNA set: Lgalsl
Species: Mus musculus
Database: miEAA, miRTarBase mature

microRNAs (3):
- mmu-miR-541-5p
- mmu-miR-34b-5p
- mmu-miR-362-5p
